response to heat
Xenopus tropicalis, Gene Ontology annotations

Any process that results in a change in state or activity of a cell or an organism (in terms of movement, secretion, enzyme production, gene expression, etc.) as a result of a heat stimulus, a temperature stimulus above the optimal temperature for that organism.

Identifier: GO:0009408
Parent terms: is a response to stress; is a response to temperature stimulus
Child terms with annotated genes: heat acclimation (1); cellular response to heat (10)
Aspect: biological process
Evidence codes: IBA biological aspect of ancestor; IEA electronic annotation

Genes annotated directly: acts upstream of or within, IEA (5):
- dnaja1 (DnaJ heat shock protein family (Hsp40) member A1)
- dnaja2 (DnaJ heat shock protein family (Hsp40) member A2)
- dnaja3 (DnaJ heat shock protein family (Hsp40) member A3)
- dnaja4 (DnaJ heat shock protein family (Hsp40) member A4 gene 1)
- dnaja4.2 (DnaJ (Hsp40) homolog, subfamily A, member 4, gene 2)

Genes annotated directly: involved in, IBA (9):
- cryaa (crystallin alpha A)
- cryab (crystallin alpha B)
- hsp30d (heat shock protein 30d)
- hsp30e (heat shock protein 30E)
- hspb1 (heat shock protein family B (small) member 1)
- hspb2 (heat shock protein family B (small) member 2)
- hspb6 (heat shock protein family B (small) member 6)
- LOC100489058 (heat shock protein 30C)
- LOC100489207 (heat shock protein 30D)

Further genes annotated to more specific terms (7):
- hsp90ab1 (heat shock protein 90kDa alpha family class B member 1)
- clpb (ClpB family mitochondrial disaggregase)
- sumo1 (small ubiquitin like modifier 1)
- hsp90aa1 (heat shock protein 90kDa alpha family class A member 1)
- vcp (valosin containing protein)
- hikeshi (heat shock protein nuclear import factor hikeshi)
- hsbp1 (heat shock factor binding protein 1)
